Gene list: bone cell development
Species: Homo sapiens
Database: Harmonizome dataset GO Biological Process Annotations 2015
Description: The process whose specific outcome is the progression of a bone cell over time, from initial commitment of the cell to a specific fate, to the fully functional differentiated cell. (Gene Ontology, GO_0098751)
Link: http://amigo.geneontology.org/amigo/term/GO:0098751
Set type: biological process

Genes (20):
- PAFAH1B1 (platelet activating factor acetylhydrolase 1b regulatory subunit 1)
- MED1 (mediator complex subunit 1)
- WASF2 (WASP family member 2)
- MEIS1 (Meis homeobox 1)
- ZFPM1 (zinc finger protein, FOG family member 1)
- PTPN6 (protein tyrosine phosphatase non-receptor type 6)
- FLI1 (Fli-1 proto-oncogene, ETS transcription factor)
- PIP4K2A (phosphatidylinositol-5-phosphate 4-kinase type 2 alpha)
- ANXA2 (annexin A2)
- KIT (KIT proto-oncogene, receptor tyrosine kinase)
- NBEAL2 (neurobeachin like 2)
- TAL1 (TAL bHLH transcription factor 1, erythroid differentiation factor)
- PTPN11 (protein tyrosine phosphatase non-receptor type 11)
- SRC (SRC proto-oncogene, non-receptor tyrosine kinase)
- LRRK1 (leucine rich repeat kinase 1)
- SRF (serum response factor)
- ZNF385A (zinc finger protein 385A)
- ABI1 (abl interactor 1)
- MPIG6B (megakaryocyte and platelet inhibitory receptor G6b)
- FOXP1 (forkhead box P1)
